Glutamic acid decarboxylase 1 (GAD1)
Therapeutic Target Database, clinical trial target

Gene: GAD1
Synonyms: Glutamate decarboxylase 67 kDa isoform; Glutamate decarboxylase 1; GAD67; GAD-67; GAD; 67 kDa glutamic acid decarboxylase
EC number: EC 4.1.1.15
Function: Catalyzes the production of GABA.

Drugs by highest clinical status
Phase 2: AAV-GAD
Investigative: s-allylglycine (inhibitor)
